Curated Gene Ontology annotations of one organism
Evidence codes: ND no data

cellular_component (cellular component, GO:0005575)
- nonA (Protein no-on-transient A): is active in, ND

Organism: Drosophila littoralis
